abolished meiotic telomere clustering
Schizosaccharomyces pombe, PomBase single-locus phenotype annotations

A meiosis phenotype in which meiotic telomere clustering does not occur. Meiotic telomere clustering is the dynamic reorganization of telomeres in early meiotic prophase, during which meiotic chromosome ends are gathered in a bouquet arrangement at the inner surface of the nuclear envelope proximal to the spindle pole body.

Identifier: FYPO:0006366
Synonyms: abolished bouquet formation; meiotic telomere clustering abolished
Parent terms: is a abnormal meiotic telomere clustering

Genes whose perturbation gives this phenotype (6):
- bqt1 (bouquet formation protein Bqt1): bqt1delta (deletion, microscopy) PMID:27611693; bqt1delta (deletion, microscopy) PMID:16615890
- rap1 (telomere-binding protein Rap1): rap1-F503R (amino_acid_mutation, Not assayed or wild type, microscopy) PMID:30462301; rap1delta (deletion, microscopy) PMID:27611693; rap1delta (deletion, microscopy) PMID:11676925; 1 more
- mto1 (gamma tubulin complex linker Mto1): mto1delta (deletion, microscopy) PMID:27611693
- taz1 (telomere length regulator): taz1delta (deletion, microscopy) PMID:27611693
- bqt4 (integral nuclear inner membrane protein Bqt4): bqt4-F46A (amino_acid_mutation, Not assayed or wild type, microscopy) PMID:30462301
- bqt2 (bouquet formation protein Bqt2): bqt2delta (deletion, microscopy) PMID:24954111
